Organism: Homo sapiens
Source: Gene Ontology annotations
Aspect: cellular component
Evidence codes: IBA biological aspect of ancestor; IDA direct assay

Genes annotated directly (3):
- ERCC1 (ERCC excision repair 1, endonuclease non-catalytic subunit): part of, IDA PMID:10413517; IBA
- ERCC4 (ERCC excision repair 4, endonuclease catalytic subunit): part of, IDA PMID:10413517; IBA
- XPA: part of, IBA

GO term: nucleotide-excision repair factor 1 complex
One of several protein complexes involved in nucleotide-excision repair; possesses DNA damage recognition and endodeoxynuclease activities. In S. cerevisiae, it is composed of Rad1p, Rad10p, and Rad14p; in human the subunits are ERCC4/XPF, ERCC1 and XPA, respectively.
Identifier: GO:0000110
Synonyms: NEF1 complex; XPA-ERCC1-ERCC4 complex
Parent terms: is a nucleotide-excision repair complex
